GO0040011 locomotion
Homo sapiens, miEAA, miRWalk GO mature

microRNAs (3):
hsa-miR-100-5p, hsa-miR-10a-5p, hsa-miR-122-5p
